microRNA set: ciliary neurotrophic factor-mediated signaling pathway
Species: Homo sapiens
Database: miEAA, miRPathDB GO Biological process mature

microRNAs (2):
hsa-miR-125b-5p hsa-miR-4678
